GO term: positive regulation of ammonia assimilation cycle
Species: Canis lupus familiaris
Database: Gene Ontology annotations
Description: Any process that activates or increases the frequency, rate or extent of ammonia assimilation cycle.
Identifier: GO:2001250
Synonyms: positive regulation of glutamate metabolic process via glutamine and ammonia; positive regulation of glutamate metabolism via glutamine and ammonia
Parent terms: is a positive regulation of amino acid metabolic process; is a positive regulation of nitrogen utilization; is a positive regulation of small molecule metabolic process; is a regulation of ammonia assimilation cycle
Regulates: positively regulates ammonia assimilation cycle
Aspect: biological process
Evidence codes: IEA electronic annotation

Genes annotated directly (1):
- NR1H4 (nuclear receptor subfamily 1 group H member 4): involved in, IEA
